# Breast_Graham05_133genes

Organism: Homo sapiens
Source: GeneSigDB
Tissue: Breast
Study organism: Human
Platform: Custom cDNA Array
Source paper: PMID 15976005, Table21

Table 2. Genes Regulated by Progestin at 6 h n.d.  Not detected. 1 Reported by Richer et al. (10). 2 Transcript regulated 2-fold or more in all cells. 3 Transcript regulated 2-fold or more in one cell line and 1.5-fold or more in the remaining two cell lines. 4 Transcript regulated 2-fold or more in two cell lines.

Genes (110):
S100A1, NKTR, LMTK2, RCAN1, ADARB1, INTS7, RAB11FIP5, SPRYD7, NAP1L4, ATP1A1, MYT1, FKBP5, HIF1A, CCNO, NDRG1, SLC2A1, TRAF5, CTNNA1, SOX9, SLC11A2, RHOBTB2, CD53, SENP3, ADD3, STARD13,
ARL4D, RPS6KA2, CKAP4, CHKA, CCN1, TBX2, RBM4, CD9, SOD2, SUPT7L, NRIP1, FOXO1, CD59, HSD11B2, MT1F, ELL2, MAN1A1, CD44, WT1, THRA, SEMA6C, SEMA3C, JDP2, TSC22D3, NHSL3,
IER2, SMCHD1, OARD1, MPHOSPH10, AKT1, EPAS1, KLF4, AREG, JADE2, IL1R1, MT1G, TGFB3, VCL, RGS22, QSOX1, SLC7A1, DPYSL2, TSR2, ARF6, WDR46, PRKAB2, UGT8, HGF, INSR, ZBTB5,
AZGP1, FCHSD2, SHB, GATA3, NPTX1, SSX2IP, NPEPPS, MT1X, ST3GAL4, NPY1R, VDR, CITED2, RBBP8, PIM2, EIF4A3, APOH, DUSP5, ACOX1, PDPK1, USP46, ACSL1, NFKBIA, KAT14, P2RY6, SCRN1,
PTPRJ, SVEP1, CNTN1, IGFBP5, EEA1, MT1B, CSTF3, IFIT1, MPZL1, GRN
